# BL5062 (POLH)

Organism: Homo sapiens
Source: Harmonizome dataset NURSA Protein Complexes
Set type: protein complex
Association: protein-protein complex associations by identification of protein in complex recovered using IP-MS
Measurement: protein complex by immuno-precipitation followed by mass spectrometry

Genes (117):
- EIF4A2 (eukaryotic translation initiation factor 4A2)
- UBE2K (ubiquitin conjugating enzyme E2 K)
- DLST (dihydrolipoamide S-succinyltransferase)
- CNOT1 (CCR4-NOT transcription complex subunit 1)
- EFTUD2 (elongation factor Tu GTP binding domain containing 2)
- LMNA (lamin A/C)
- HCFC1 (host cell factor C1)
- HDLBP (high density lipoprotein binding protein)
- TUBB (tubulin beta class I)
- SNRPE (small nuclear ribonucleoprotein polypeptide E)
- TRIP13 (thyroid hormone receptor interactor 13)
- ZC3H18 (zinc finger CCCH-type containing 18)
- CRBN (cereblon)
- DIAPH3 (diaphanous related formin 3)
- H4C1 (H4 clustered histone 1)
- HDAC1 (histone deacetylase 1)
- ELOC (elongin C)
- MTA2 (metastasis associated 1 family member 2)
- MYH9 (myosin heavy chain 9)
- TK1 (thymidine kinase 1)
- WIZ (WIZ zinc finger)
- ACTG1 (actin gamma 1)
- PCBP2 (poly(rC) binding protein 2)
- MYL6 (myosin light chain 6)
- SMARCAD1 (SNF2 related chromatin remodeling ATPase with DExD box 1)
- PFKP (phosphofructokinase, platelet)
- MED14 (mediator complex subunit 14)
- EEF1A2 (eukaryotic translation elongation factor 1 alpha 2)
- PATL1 (PAT1 homolog 1, processing body mRNA decay factor)
- DSP (desmoplakin)
- HSPA1B (heat shock protein family A (Hsp70) member 1B)
- HSPA5 (heat shock protein family A (Hsp70) member 5)
- FASN (fatty acid synthase)
- DDX39A (DExD-box helicase 39A)
- PUF60 (poly(U) binding splicing factor 60)
- HSP90AA1 (heat shock protein 90 alpha family class A member 1)
- COPA (coat protein complex I subunit alpha)
- GNPDA1 (glucosamine-6-phosphate deaminase 1)
- OSBPL3 (oxysterol binding protein like 3)
- PCBP3 (poly(rC) binding protein 3)
- SEPTIN9 (septin 9)
- HSPA2 (heat shock protein family A (Hsp70) member 2)
- PFKM (phosphofructokinase, muscle)
- UBA52 (ubiquitin A-52 residue ribosomal protein fusion product 1)
- POLE2 (DNA polymerase epsilon 2, accessory subunit)
- ACTG2 (actin gamma 2, smooth muscle)
- GATAD2A (GATA zinc finger domain containing 2A)
- GTF2I (general transcription factor IIi)
- NEDD1 (NEDD1 gamma-tubulin ring complex targeting factor)
- EEF1A1 (eukaryotic translation elongation factor 1 alpha 1)
- TUBA1C (tubulin alpha 1c)
- DDB1 (damage specific DNA binding protein 1)
- PFKL (phosphofructokinase, liver type)
- LIG1 (DNA ligase 1)
- EPRS1 (glutamyl-prolyl-tRNA synthetase 1)
- SCAF8 (SR-related CTD associated factor 8)
- CCT8 (chaperonin containing TCP1 subunit 8)
- VIM (vimentin)
- HNRNPU (heterogeneous nuclear ribonucleoprotein U)
- PLOD2 (procollagen-lysine,2-oxoglutarate 5-dioxygenase 2)
- PHGDH (phosphoglycerate dehydrogenase)
- AHCY (adenosylhomocysteinase)
- PRPF19 (pre-mRNA processing factor 19)
- EIF4G1 (eukaryotic translation initiation factor 4 gamma 1)
- RPS16 (ribosomal protein S16)
- HSPA6 (heat shock protein family A (Hsp70) member 6)
- IQGAP1 (IQ motif containing GTPase activating protein 1)
- RUVBL2 (RuvB like AAA ATPase 2)
- WDR62 (WD repeat domain 62)
- HSPA8 (heat shock protein family A (Hsp70) member 8)
- MSH2 (mutS homolog 2)
- PCNA (proliferating cell nuclear antigen)
- POLH (DNA polymerase eta)
- RUVBL1 (RuvB like AAA ATPase 1)
- SNRNP200 (small nuclear ribonucleoprotein U5 subunit 200)
- TUBB6 (tubulin beta 6 class V)
- PHKB (phosphorylase kinase regulatory subunit beta)
- FHL3 (four and a half LIM domains 3)
- KIF4B (kinesin family member 4B)
- PARP1 (poly(ADP-ribose) polymerase 1)
- TUBA3E (tubulin alpha 3e)
- DIAPH1 (diaphanous related formin 1)
- PRDX1 (peroxiredoxin 1)
- CKAP5 (cytoskeleton associated protein 5)
- HSPB1 (heat shock protein family B (small) member 1)
- GAPDH (glyceraldehyde-3-phosphate dehydrogenase)
- RAB33B (RAB33B, member RAS oncogene family)
- MEF2D (myocyte enhancer factor 2D)
- TUBB2A (tubulin beta 2A class IIa)
- RACGAP1 (Rac GTPase activating protein 1)
- PHKA2 (phosphorylase kinase regulatory subunit alpha 2)
- FLNA (filamin A)
- GCN1 (GCN1 activator of EIF2AK4)
- EEF1G (eukaryotic translation elongation factor 1 gamma)
- COPZ1 (coat protein complex I subunit zeta 1)
- MOB1A (MOB kinase activator 1A)
- RAD50 (RAD50 double strand break repair protein)
- KIF4A (kinesin family member 4A)
- HLTF (helicase like transcription factor)
- AHNAK (AHNAK nucleoprotein)
- CDC42BPB (CDC42 binding protein kinase beta)
- CDC42EP4 (CDC42 effector protein 4)
- UBE2NL (ubiquitin conjugating enzyme E2 N like (gene/pseudogene))
- ANLN (anillin, actin binding protein)
- SF3A1 (splicing factor 3a subunit 1)
- MSH6 (mutS homolog 6)
- HSP90AB1 (heat shock protein 90 alpha family class B member 1)
- NSUN2 (NOP2/Sun RNA methyltransferase 2)
- KIF23 (kinesin family member 23)
- TUBB4B (tubulin beta 4B class IVb)
- CLASP2 (cytoplasmic linker associated protein 2)
- INTS1 (integrator complex subunit 1)
- CAND1 (cullin associated and neddylation dissociated 1)
- TRIM28 (tripartite motif containing 28)
- PCBP1 (poly(rC) binding protein 1)
- TUBGCP3 (tubulin gamma complex component 3)
- C4B (complement C4B (Chido/Rodgers blood group))
